# subapical complex

Organism: Mus musculus
Source: Gene Ontology annotations
Aspect: cellular component
Evidence codes: IDA direct assay; IEA electronic annotation

The most apical region of the lateral plasma membrane of an invertebrate epithelial cell. The subapical complex lies above the zonula adherens and the septate junction, and is comparable to the position of the tight junction of vertebrate cells.

Genes annotated directly (5):
- Crb1 (crumbs family member 1, photoreceptor morphogenesis associated): part of, IDA PMID:16885194; IDA PMID:17234588; IEA
- Crb2 (crumbs family member 2): part of, IDA PMID:16885194; IEA
- Crb3 (crumbs family member 3): part of, IDA PMID:16885194
- Mpdz (multiple PDZ domain crumbs cell polarity complex component): part of, IDA PMID:16885194; IEA
- Patj (PATJ, crumbs cell polarity complex component): part of, IDA PMID:16885194; IEA

Identifier: GO:0035003
Parent terms: is a plasma membrane protein complex; part of apical junction complex
